larval antennal lobe glomerulus 63a
Drosophila melanogaster, Alliance of Genome Resources curated wild-type expression

Glomerulus 63a is located at the dorsolateral edge of the larval antennal lobe (LAL). It lies dorsolateral to glomerulus 49a and posterolateral to glomerulus 33a. It is innervated by an axon from the larval olfactory receptor neuron Or63a (Masuda-Nakagawa et al., 2009).

Identifier: FBbt:00100410
Parent terms: is a embryonic/larval antennal lobe glomerulus

Genes expressed here (1):
- Or63a (Odorant receptor 63a): (larval stage, in situ reporter) PMID:19502424
